combined pituitary hormone deficiency 4
Homo sapiens, Rat Genome Database disease ontology annotations

A combined pituitary hormone deficiency that has material basis in heterozygous mutation in the LHX4 gene on chromosome 1q25.

Identifier: DOID:0061017
Synonyms: combined pituitary hormone deficiency with or without cerebellar defects; CPHD4; LHX4-RELATED CONDITION; short stature, pituitary and cerebellar defects, and small sella turcica; short stature-pituitary and cerebellar defects-small sella turcica syndrome
Parent terms: is a autosomal dominant disease; is a Multiple Abnormalities; is a combined pituitary hormone deficiency
Evidence codes: EXP inferred from experiment; IAGP association of genotype and phenotype

Genes annotated directly (1):
- LHX4 (LIM homeobox 4): EXP from CTD; IAGP from ClinVar; IAGP from OMIM; 4 more
